GO term: cellular oxidant detoxification
Species: Bos taurus
Database: Gene Ontology annotations
Description: Any process carried out at the cellular level that reduces or removes the toxicity superoxide radicals or hydrogen peroxide.
Identifier: GO:0098869
Parent terms: is a cellular detoxification
Child terms with annotated genes: removal of superoxide radicals (13)
Aspect: biological process
Evidence codes: IEA electronic annotation; ISS sequence or structural similarity

Genes annotated directly (3):
- SESN2 (sestrin 2): involved in, ISS
- SELENOT (selenoprotein T): involved in, IEA; ISS
- AMBP (alpha-1-microglobulin/bikunin precursor): involved in, ISS

Genes annotated directly: involved in, IEA (47):
- TXNRD2 (thioredoxin reductase 2)
- TXNRD3 (thioredoxin reductase 3)
- LPO (lactoperoxidase)
- CP (ceruloplasmin)
- UBIAD1 (UbiA prenyltransferase domain containing 1)
- GPX8 (glutathione peroxidase 8 (putative))
- GPX7 (glutathione peroxidase 7)
- TPO (thyroid peroxidase)
- LOC785216 (glutathione S-transferase omega-1)
- A0ABI0P1I9
- PTGS2 (prostaglandin-endoperoxide synthase 2)
- MPO (myeloperoxidase)
- DUOX2 (dual oxidase 2)
- GPX1 (glutathione peroxidase 1)
- LOC783879 (glutathione S-transferase mu 1)
- NXN (nucleoredoxin)
- PRDX6 (peroxiredoxin 6)
- PXDN (peroxidasin)
- CLIC1 (chloride intracellular channel 1)
- PRDX4 (peroxiredoxin 4)
- ALOX5AP (arachidonate 5-lipoxygenase activating protein)
- A0AAA9TM82
- PRDX3 (peroxiredoxin 3)
- PRXL2A (peroxiredoxin like 2A)
- GSR (glutathione-disulfide reductase)
- GSTA1 (glutathione S-transferase alpha 1)
- MGST1 (microsomal glutathione S-transferase 1)
- TXNRD1 (thioredoxin reductase 1)
- GSTK1 (glutathione S-transferase kappa 1)
- GPX3 (glutathione peroxidase 3)
- MGST3 (microsomal glutathione S-transferase 3)
- LTC4S (leukotriene C4 synthase)
- FABP1 (fatty acid binding protein 1)
- DUOX1 (dual oxidase 1)
- PTGES (prostaglandin E synthase)
- A0AAA9S7P6
- GPX5 (glutathione peroxidase 5)
- PTGS1 (prostaglandin-endoperoxide synthase 1)
- GPX2 (glutathione peroxidase 2)
- GPX4 (glutathione peroxidase 4)
- SRXN1 (sulfiredoxin 1)
- TP53INP1 (tumor protein p53 inducible nuclear protein 1)
- MGST2 (microsomal glutathione S-transferase 2)
- GSTO2 (glutathione S-transferase omega 2)
- PRDX5 (peroxiredoxin 5)
- CAT (catalase)
- APOE (apolipoprotein E)

Complexes and other annotated entities (1):
- Catalase complex: involved in, IEA

Further genes annotated to more specific terms (13):
APOA4, CCS, CYGB, F1MNQ4, MB, MT3, NQO1, PARK7, PRDX1, PRDX2, SOD1, SOD2, SOD3
